MRTO4 (Homo sapiens): relations recorded in MSigDB transcription factor motif sets

MRTO4 has its expression controlled by HIF1A; MYC.